Duane retraction syndrome 3 with or without deafness
Homo sapiens, GenCC gene-disease validity submissions

Identifier: MONDO:0014880

Genes (1):
- MAFB (MAF bZIP transcription factor B): moderate (autosomal dominant, Ambry Genetics); strong (autosomal dominant, Labcorp Genetics (formerly Invitae)) PMID:27181683 PMID:34964110; strong (autosomal dominant, PanelApp Australia) PMID:27181683; strong (autosomal dominant, G2P) PMID:27181683 PMID:29779709
